# HEMOLYTIC UREMIC SYNDROME, ATYPICAL, 8, WITH RHIZOMELIC SHORT STATURE

Organism: Homo sapiens
Source: Rat Genome Database disease ontology annotations
Evidence codes: IAGP association of genotype and phenotype

This disease is an X-linked disorder with variable onset and manifestations. Features of atypical hemolytic uremic syndrome (aHUS) include acute renal dysfunction with proteinuria, thrombotic microangiopathy, anemia, thrombocytopenia, increased serum lactate dehydrogenase (LDH), and schistocytes on peripheral blood smear. Affected individuals also have short stature with short limbs. Treatment with C5 inhibitors results in improvement of renal function.

Genes annotated directly (1):
- C1GALT1C1 (C1GALT1 specific chaperone 1): IAGP from OMIM; IAGP from ClinVar PMID:25741868; IAGP from ClinVar PMID:28492532

Identifier: DOID:9002623
Synonyms: AHUS8; atypical hemolytic uremic syndrome-8 with rhizomelic short stature
Parent terms: is a atypical hemolytic-uremic syndrome
